chemical homeostasis
Arabidopsis thaliana, Gene Ontology annotations

Any biological process involved in the maintenance of an internal steady state of a chemical.

Identifier: GO:0048878
Parent terms: is a homeostatic process
Child terms with annotated genes: carbohydrate homeostasis (34); monoatomic ion homeostasis (291); intracellular chemical homeostasis (294); lipid homeostasis (56); inorganic ion homeostasis (237); multicellular organismal-level chemical homeostasis (36)
Aspect: biological process
Further genes annotated only to more specific terms: 455
Evidence codes: IEA electronic annotation

Genes annotated directly (3):
- bHLH104 (basic helix-loop-helix (bHLH) DNA-binding superfamily protein): involved in, IEA
- bHLH115 (basic helix-loop-helix (bHLH) DNA-binding superfamily protein): involved in, IEA
- bHLH34 (basic helix-loop-helix (bHLH) DNA-binding superfamily protein): involved in, IEA
